GO term: CH domain binding
Species: Homo sapiens
Database: Gene Ontology annotations
Description: Binding to a calponin homology protein domain, a domain of 100 residues that occurs in signaling and cytoskeletal proteins.
Identifier: GO:0051401
Synonyms: calponin homology domain binding
Parent terms: is a protein domain specific binding
Aspect: molecular function
Evidence codes: IEA electronic annotation

Genes annotated directly (1):
- SMTNL1 (smoothelin like 1): enables, IEA
